Organism: Rattus norvegicus
Source: Alliance of Genome Resources disease annotations
Further genes annotated only to more specific terms: 6337
Evidence codes: IDA direct assay; IEA electronic annotation; IEP expression pattern; IMP mutant phenotype

Associated genes (86):
- Gla (galactosidase, alpha): implicated, IMP PMID:29563343; IMP (Gla<em2Mcwi>) PMID:29563343
- Reln (reelin): implicated via orthology, IEA based on RELN (Hsa)
- Tacr2 (tachykinin receptor 2): implicated, IMP PMID:11342967
- Ptgs1 (prostaglandin-endoperoxide synthase 1): marker, IEP PMID:18637715 | implicated, IMP PMID:17942724
- Cnr1 (cannabinoid receptor 1): implicated, IMP PMID:19661434
- Atg7 (autophagy related 7): implicated via orthology, IEA based on ATG7 (Sce)
- Il18 (interleukin 18): implicated, IDA PMID:19853379
- Atp1a4 (ATPase Na+/K+ transporting subunit alpha 4): implicated via orthology, IEA based on Atpα (Dme)
- Htr2c (5-hydroxytryptamine receptor 2C): implicated, IDA PMID:17451674
- Ppp1r12a (protein phosphatase 1, regulatory subunit 12A): implicated via orthology, IEA based on PPP1R12A (Hsa)
- Wbp4 (WW domain binding protein 4): implicated via orthology, IEA based on WBP4 (Hsa)
- Cckbr (cholecystokinin B receptor): implicated, IMP PMID:16527403
- Ngfr (nerve growth factor receptor): implicated, IMP PMID:20060234
- Atp1a2 (ATPase Na+/K+ transporting subunit alpha 2): implicated via orthology, IEA based on Atpα (Dme)
- Skor1 (SKI family transcriptional corepressor 1): implicated via orthology, IEA based on fuss (Dme)
- Cacnb3 (calcium voltage-gated channel auxiliary subunit beta 3): marker, IEP PMID:22187436
- Il6st (interleukin 6 cytokine family signal transducer): implicated via orthology, IEA based on IL6ST (Hsa)
- Htr1b (5-hydroxytryptamine receptor 1B): implicated, IDA PMID:16165284
- Cx3cr1 (C-X3-C motif chemokine receptor 1): implicated, IMP PMID:20736819
- Ccr2 (C-C motif chemokine receptor 2): implicated, IMP PMID:18419759
- Ccl5 (C-C motif chemokine ligand 5): implicated, IMP PMID:11438578
- Casp1 (caspase 1): implicated, IMP PMID:19853379
- Skor2 (SKI family transcriptional corepressor 2): implicated via orthology, IEA based on fuss (Dme)
- Aif1 (allograft inflammatory factor 1): marker, IEP PMID:18186080
- Atp1a1 (ATPase Na+/K+ transporting subunit alpha 1): implicated via orthology, IEA based on Atpα (Dme)
- Tlr2 (toll-like receptor 2): implicated, IDA PMID:24204973
- Ptgs2 (prostaglandin-endoperoxide synthase 2): implicated via orthology, IEA based on PTGS2 (Hsa) | marker, IEP PMID:18637715 | implicated, IMP PMID:18497304
- Prps1l3 (phosphoribosyl pyrophosphate synthetase 1-like 3): implicated via orthology, IEA based on PRPS1 (Hsa)
- Nos3 (nitric oxide synthase 3): implicated, IMP PMID:18079061
- Stat1 (signal transducer and activator of transcription 1): implicated, IDA PMID:17097800
- Tacr1 (tachykinin receptor 1): implicated, IMP PMID:18326823; IMP PMID:18407414
- Tnfrsf1a (TNF receptor superfamily member 1A): marker, IEP PMID:21248590
- Bdkrb1 (bradykinin receptor B1): implicated, IMP PMID:17988733
- Cck (cholecystokinin): implicated, IDA PMID:17157334
- Trpa1 (transient receptor potential cation channel, subfamily A, member 1): implicated, IMP PMID:20720158
- Ngf (nerve growth factor): implicated, IMP PMID:19103210 | implicated via orthology, IEA based on NGF (Hsa)
- Pparg (peroxisome proliferator-activated receptor gamma): implicated, IMP PMID:18387855
- Pomc (proopiomelanocortin): implicated, IMP PMID:17223201
- Dync1h1 (dynein cytoplasmic 1 heavy chain 1): implicated via orthology, IEA based on Dhc64C (Dme)
- Prkg1 (protein kinase cGMP-dependent 1): marker, IEP PMID:12384231
- Cxcl12 (C-X-C motif chemokine ligand 12): implicated, IMP PMID:11438578
- Kdm5c (lysine demethylase 5C): implicated via orthology, IEA based on KDM5C (Hsa)
- Prps1 (phosphoribosyl pyrophosphate synthetase 1): implicated via orthology, IEA based on PRPS1 (Hsa)
- Cnr2 (cannabinoid receptor 2): implicated, IMP PMID:19409856
- Nras (NRAS proto-oncogene, GTPase): implicated via orthology, IEA based on NRAS (Hsa)
- Oprd1 (opioid receptor, delta 1): implicated, IDA PMID:12710986
- Atp4a (ATPase H+/K+ transporting subunit alpha): implicated via orthology, IEA based on Atpα (Dme)
- Aldh18a1 (aldehyde dehydrogenase 18 family, member A1): implicated via orthology, IEA based on ALDH18A1 (Hsa)
- Ptprz1 (protein tyrosine phosphatase, receptor type Z1): marker, IEP PMID:9748513
- Tacr3 (tachykinin receptor 3): implicated, IMP PMID:19093101
- Kif1b (kinesin family member 1B): implicated via orthology, IEA based on unc-104 (Dme)
- Gbe1 (1,4-alpha-glucan branching enzyme 1): implicated via orthology, IEA based on GBE1 (Hsa)
- Pafah1b1 (platelet-activating factor acetylhydrolase 1b, regulatory subunit 1): implicated via orthology, IEA based on PAFAH1B1 (Hsa)
- Kif1a (kinesin family member 1A): implicated via orthology, IEA based on unc-104 (Dme)
- Ccm2 (CCM2 scaffold protein): implicated via orthology, IEA based on CCM2 (Hsa)
- Col4a1 (collagen type IV alpha 1 chain): implicated via orthology, IEA based on COL4A1 (Hsa)
- Tjp1 (tight junction protein 1): marker, IEP PMID:19319146
- Alox5 (arachidonate 5-lipoxygenase): implicated, IMP PMID:19580807
- Slc4a10 (solute carrier family 4 member 10): implicated via orthology, IEA based on SLC4A10 (Hsa)
- Kif1c (kinesin family member 1C): implicated via orthology, IEA based on unc-104 (Dme)
- Cacnb2 (calcium voltage-gated channel auxiliary subunit beta 2): marker, IEP PMID:22187436
- Oxt (oxytocin/neurophysin I prepropeptide): implicated, IMP PMID:17664006
- Ccl22 (C-C motif chemokine ligand 22): implicated, IMP PMID:11438578
- Pygm (glycogen phosphorylase, muscle associated): marker, IEP PMID:8769807
- Tac1 (tachykinin, precursor 1): implicated, IDA PMID:17493276; IMP PMID:18326823
- Tlr4 (toll-like receptor 4): implicated, IMP PMID:18662331
- Zeb2 (zinc finger E-box binding homeobox 2): implicated, IMP PMID:34334113
- Bdnf (brain-derived neurotrophic factor): marker, IEP PMID:19848245; IEP PMID:20452292; IEP PMID:23190308
- Il2 (interleukin 2): marker, IEP PMID:16887276
- Mre11 (MRE11 double strand break repair nuclease): implicated via orthology, IEA based on MRE11 (Hsa)
- Rxra (retinoid X receptor alpha): marker, IEP PMID:16782282
- Ccl2 (C-C motif chemokine ligand 2): implicated, IDA PMID:18419759
- Ace (angiotensin I converting enzyme): implicated, IMP PMID:18555989
- Atp12a (ATPase H+/K+ transporting non-gastric alpha2 subunit): implicated via orthology, IEA based on Atpα (Dme)
- Clcn7 (Cl-/H+ antiporter 7): marker, IEP PMID:11846422
- Spp1 (secreted phosphoprotein 1): implicated, IDA PMID:15625076
- Ppp1r9a (protein phosphatase 1, regulatory subunit 9A): implicated, IDA PMID:20359166
- Comt (catechol-O-methyltransferase): implicated, IMP PMID:17084978 | implicated via orthology, IEA based on COMT (Hsa)
- Grin2b (glutamate ionotropic receptor NMDA type subunit 2B): marker, IEP PMID:20079352
- Oprm1 (opioid receptor, mu 1): implicated, IDA PMID:12710986
- Postn (periostin): marker, IEP PMID:17878602
- Trpv1 (transient receptor potential cation channel, subfamily V, member 1): implicated, IDA PMID:22998799
- Il1a (interleukin 1 alpha): marker via orthology, IEA based on IL1A (Hsa)
- Atp1a3 (ATPase Na+/K+ transporting subunit alpha 3): implicated via orthology, IEA based on Atpα (Dme)
- Stk26 (serine/threonine kinase 26): implicated via orthology, IEA based on SPS1 (Sce)
- Nefh (neurofilament heavy chain): marker, IEP PMID:24269493

Disease: nervous system disease
A disease of anatomical entity that is located in the central nervous system or located in the peripheral nervous system.
Identifier: DOID:863
Synonyms: nervous system diseases; nervous system disorder; nervous system disorders; neurological disorder; neurological disorders; neurologic disorder
Parent terms: is a disease of anatomical entity
Child terms with annotated genes: sensory system disease (3024); alpha-methylacyl-CoA racemase deficiency (1); Norrie disease (2); intestinal pseudo-obstruction (14); neurodegenerative disease (2095); congenital nervous system abnormality (282); central nervous system disease (4928); toxic encephalopathy (100); autoimmune disease of the nervous system (212); peripheral nervous system disease (1606); herpes zoster (5); Neurocutaneous Syndromes (58); Neurologic Manifestations (4148); Chronobiology Disorders (10); Nervous System Trauma (55); Nervous System Malformations (441); Nervous System Neoplasms (538)
